# establishment of spindle orientation (GO:0051294)

Organism: Homo sapiens
Source: miEAA, GO Annotations indirect mature

microRNAs (190):
hsa-miR-4483, hsa-miR-6860, hsa-miR-6803-5p, hsa-miR-6796-3p, hsa-miR-1912-3p, hsa-miR-4693-5p, hsa-miR-4708-3p, hsa-miR-6722-3p, hsa-miR-324-3p, hsa-miR-6862-5p, hsa-miR-551b-3p, hsa-miR-1538, hsa-miR-1293, hsa-miR-1321, hsa-miR-1913, hsa-miR-6883-5p, hsa-miR-3960, hsa-miR-4320, hsa-miR-450a-1-3p, hsa-miR-5787, hsa-miR-548aq-3p, hsa-miR-3689c, hsa-miR-1324, hsa-miR-486-3p, hsa-miR-3187-5p,
hsa-miR-34b-5p, hsa-miR-6754-5p, hsa-miR-548as-3p, hsa-miR-4478, hsa-miR-149-3p, hsa-miR-6134, hsa-miR-484, hsa-miR-1827, hsa-miR-1909-3p, hsa-miR-652-3p, hsa-miR-2682-5p, hsa-miR-3613-3p, hsa-miR-4676-3p, hsa-miR-5008-5p, hsa-miR-5003-5p, hsa-miR-1207-5p, hsa-miR-6507-3p, hsa-miR-4747-5p, hsa-miR-331-3p, hsa-miR-6780a-5p, hsa-miR-4477a, hsa-miR-548bb-3p, hsa-miR-4720-3p, hsa-miR-892c-3p, hsa-miR-548d-3p,
hsa-miR-5699-3p, hsa-miR-99b-3p, hsa-miR-5587-3p, hsa-miR-6766-5p, hsa-miR-504-5p, hsa-miR-383-3p, hsa-miR-491-5p, hsa-miR-186-5p, hsa-miR-6842-5p, hsa-miR-4472, hsa-miR-6788-5p, hsa-miR-8072, hsa-miR-4446-3p, hsa-miR-6871-3p, hsa-miR-6752-5p, hsa-miR-7851-3p, hsa-miR-6852-5p, hsa-miR-654-5p, hsa-miR-665, hsa-miR-6796-5p, hsa-miR-6799-5p, hsa-miR-3151-5p, hsa-miR-4728-5p, hsa-miR-103a-3p, hsa-miR-7110-5p,
hsa-miR-6513-5p, hsa-miR-7106-5p, hsa-miR-3620-3p, hsa-miR-3929, hsa-miR-6879-3p, hsa-miR-548z, hsa-miR-24-3p, hsa-miR-4766-3p, hsa-miR-4498, hsa-miR-5001-5p, hsa-miR-8485, hsa-miR-6132, hsa-miR-4756-5p, hsa-miR-196a-5p, hsa-miR-548ae-3p, hsa-miR-5089-5p, hsa-miR-5196-5p, hsa-miR-6742-5p, hsa-miR-4505, hsa-miR-6748-5p, hsa-miR-6762-3p, hsa-miR-548p, hsa-miR-4456, hsa-miR-6769a-5p, hsa-miR-6748-3p,
hsa-miR-30c-2-3p, hsa-miR-92a-3p, hsa-miR-6836-5p, hsa-miR-1283, hsa-miR-449a, hsa-miR-99a-3p, hsa-miR-3945, hsa-miR-4447, hsa-miR-34c-5p, hsa-miR-3122, hsa-miR-6751-5p, hsa-miR-485-5p, hsa-miR-6785-5p, hsa-miR-3202, hsa-miR-4467, hsa-miR-887-5p, hsa-miR-548ac, hsa-miR-490-3p, hsa-miR-4654, hsa-let-7b-5p, hsa-miR-7160-5p, hsa-miR-6773-3p, hsa-miR-4441, hsa-miR-6721-5p, hsa-miR-6769b-5p,
hsa-miR-30c-1-3p, hsa-miR-3689a-3p, hsa-miR-452-5p, hsa-miR-6829-5p, hsa-miR-548am-3p, hsa-miR-6811-5p, hsa-miR-548h-3p, hsa-miR-6838-3p, hsa-miR-100-5p, hsa-miR-7854-3p, hsa-miR-6809-5p, hsa-miR-1247-3p, hsa-miR-1295b-5p, hsa-miR-3119, hsa-miR-3065-3p, hsa-miR-6779-5p, hsa-miR-449b-5p, hsa-miR-6884-5p, hsa-miR-1273h-5p, hsa-miR-3165, hsa-miR-5189-5p, hsa-miR-4769-5p, hsa-miR-328-3p, hsa-miR-122b-3p, hsa-miR-6745,
hsa-miR-4270, hsa-miR-16-5p, hsa-miR-3689b-3p, hsa-miR-449c-5p, hsa-miR-548x-3p, hsa-miR-5582-3p, hsa-miR-335-5p, hsa-miR-548j-3p, hsa-miR-6756-5p, hsa-miR-4739, hsa-miR-5693, hsa-miR-363-5p, hsa-miR-1285-3p, hsa-miR-7977, hsa-miR-3913-5p, hsa-miR-7162-3p, hsa-miR-4747-3p, hsa-miR-762, hsa-miR-3622b-5p, hsa-miR-92a-2-5p, hsa-miR-6511b-5p, hsa-miR-6835-5p, hsa-miR-548aj-3p, hsa-miR-612, hsa-miR-637,
hsa-miR-23b-3p, hsa-miR-4492, hsa-miR-4284, hsa-miR-6882-3p, hsa-miR-4763-3p, hsa-miR-4421, hsa-miR-30b-3p, hsa-miR-34a-5p, hsa-miR-21-3p, hsa-miR-1205, hsa-miR-4745-3p, hsa-miR-4253, hsa-miR-339-5p, hsa-miR-541-3p, hsa-miR-548ah-3p
